Phenotype: Compensated hemolytic anemia
Species: Homo sapiens
Database: Human Phenotype Ontology gene annotations
Identifier: HP:0004863
Synonyms: Compensated hemolytic anaemia
Parent terms: is a Hemolytic anemia

Genes with this phenotype in their diseases (1):
- GPX1 (glutathione peroxidase 1): gluthathione peroxidase deficiency (OMIM:614164)
